Organism: Mus musculus
Source: MSigDB 2026.2.Mm, GO biological process

Members (129):
Actn4 Adgrg3 Adipor1 Adissp Ager Ago1 Ago3 Akip1 Amfr Ank3 App Bcl10 Bcl3 Birc2 Birc3 Btrc C1qtnf3 C1qtnf4 Calr Capn1 Card10 Ccl19 Ccn3 Cd86 Chuk
Cops8 Cpne1 Crebbp Cyld Dab2ip Ddx3x Ecsit Eda Edar Edaradd Edn1 Eif2ak2 Fbxw11 Foxj1 Glrx Grem1 Havcr2 Hdac7 Hmgb1 Ifi35 Ikbkb Il18 Il18r1 Il1b Irak2
Irak4 Kpna2 Laptm5 Letmd1 Lime1 Litaf Lrrc19 Map3k14 Map3k7 Mkrn2 Myd88 Ndufc2 Nfkb1 Nfkb2 Nfkbia Nlrc3 Nlrp12 Nlrp3 Nmi Nod1 Nod2 Nol3 Nr3c2 Pdcd4 Peli1
Phb1 Phb2 Ppm1a Ppm1b Ptp4a3 Ptpn22 Pycard Rassf2 Rbck1 Rc3h1 Rc3h2 Rel Rela Relb Ripk1 Ripk3 Rps3 Rtkn2 Sash1 Sharpin Smpd3 Sphk1 Spi1 Tab1 Tab2
Tab3 Tcim Tek Terf2ip Tlr1 Tlr4 Tnf Tnfrsf11a Tnfrsf1a Tnfsf11 Tnfsf14 Tradd Traf1 Traf2 Traf6 Trem2 Trim15 Trim21 Trim26 Trim44 Trim55 Trim56 Trim60 Trip6 Uaca
Uxt Vcp Zc3h12a Zfp91

Set: GOBP_NON_CANONICAL_NF_KAPPAB_SIGNAL_TRANSDUCTION
non-canonical NF-kappaB signal transduction
Exact source: GO:0038061
